Compound: PD085376
Species: Homo sapiens
Database: Probes & Drugs

Targets (8):
- HDAC1 (histone deacetylase 1): biochemical pActivity 7.68
- HDAC2 (histone deacetylase 2): biochemical pActivity 7.68
- HDAC3 (histone deacetylase 3): biochemical pActivity 7.68
- HDAC4 (histone deacetylase 4): biochemical pActivity 7.68
- HDAC5 (histone deacetylase 5): biochemical pActivity 7.68
- HDAC6 (histone deacetylase 6): biochemical pActivity 7.82
- HDAC7 (histone deacetylase 7): biochemical pActivity 7.68
- HDAC8 (histone deacetylase 8): biochemical pActivity 6.64
